15721472-ER-negative-16genes
Homo sapiens, Harmonizome dataset GeneSigDB Published Gene Signatures

Study: PMID:15721472
Link: http://genesigdb.org/genesigdb/signaturedetail.jsp?signatureId=15721472-ER-negative-16genes
Set type: PubMedID
Association: gene-PubMedID associations by PubMedID of publication reporting gene signature
Measurement: association by data aggregation

Genes (14):
- MYH2 (myosin heavy chain 2)
- GAS2 (growth arrest specific 2)
- TNFSF10 (TNF superfamily member 10)
- CEP57 (centrosomal protein 57)
- RFX7 (regulatory factor X7)
- ZNF362 (zinc finger protein 362)
- ANAPC15 (anaphase promoting complex subunit 15)
- PARP4P2 (poly(ADP-ribose) polymerase family member 4 pseudogene 2)
- ACOT11 (acyl-CoA thioesterase 11)
- GABRQ (gamma-aminobutyric acid type A receptor subunit theta)
- BCL2L14 (BCL2 like 14)
- COL2A1 (collagen type II alpha 1 chain)
- ZSWIM8 (zinc finger SWIM-type containing 8)
- FUT5 (fucosyltransferase 5)
